# prechordal plate formation

Organism: Danio rerio
Source: FishEnrichr library Phenotype GeneRIF
Set type: genes linked to the term through PubMed papers that mention both

Genes (16):
- bmp4 (bone morphogenetic protein 4)
- chrd (chordin)
- desi2 (desumoylating isopeptidase 2)
- diaph2 (diaphanous related formin 2)
- dkk1b (dickkopf WNT signaling pathway inhibitor 1b)
- efemp2a (EGF-like fibulin extracellular matrix protein 2a)
- foxa2 (forkhead box A2)
- foxa3 (forkhead box A3)
- foxe3 (forkhead box E3)
- prdm5 (PR domain containing 5)
- rasl11b (RAS-like, family 11, member B)
- rnf111 (ring finger protein 111)
- s1pr2 (sphingosine-1-phosphate receptor 2)
- stat3 (signal transducer and activator of transcription 3 (acute-phase response factor))
- vsx1 (visual system homeobox 1 homolog, chx10-like)
- wnt8a (wingless-type MMTV integration site family, member 8a)
